# anterior midgut primordium (part 3 of 4)

Organism: Drosophila melanogaster
Source: Alliance of Genome Resources curated wild-type expression

The primordium that will develop into the anterior midgut of both larva and adult. This forms during stage 8 when anterior endoderm cells, which have invaginated at the anterior end of the ventral furrow, divide and undergo an epithelial-to-mesenchymal transition. During stage 9, its cells divide a second time. During stage 10, the primordium attaches to the internal end of the stomodeum and spreads posteriorly with the stomodeal invagination, splitting into two lobes extending on either side of the yolk sac. A separate group of cells fuse with this primordium during stage 11. These cells delaminate from the stomodeum, becoming mesenchymal and mingling with the existing cells of the primordium. Fate mapping suggests that these cells will form the anterior-most part of the midgut, including the gastric caeca (Technau and Campos-Ortega, 1985). Adult midgut progenitors separate from the primordium during late stage 11 and stage 12. The remaining cells reorganize to become epithelial plates which then begin to fuse with the posterior midgut primordium during stage 12, forming the fused midgut primordium.

Genes expressed here, continued:
- nub: (embryonic stage 12, RNA in situ); (embryonic stage 11, RNA in situ)
- Idgf6: (embryonic stage 11, RNA in situ); (embryonic stage 12, RNA in situ)
- RpS15Ab (Ribosomal protein S15Ab): (embryonic stage 12, RNA in situ); (embryonic stage 11, RNA in situ)
- Cdc14: (embryonic stage 11, RNA in situ); (embryonic stage 12, RNA in situ)
- CG34195 (uncharacterized protein): (embryonic stage 12, RNA in situ); (embryonic stage 11, RNA in situ)
- CG4968: (embryonic stage 12, RNA in situ); (embryonic stage 11, RNA in situ)
- Ance: (embryonic stage 12, RNA in situ); (embryonic stage 8, in situ reporter) PMID:9053307; 1 more
- CG31368: (embryonic stage 11, RNA in situ); (embryonic stage 12, RNA in situ)
- PDCD-5: (embryonic stage 11, RNA in situ); (embryonic stage 12, RNA in situ)
- mRpL46: (embryonic stage 11, RNA in situ); (embryonic stage 12, RNA in situ)
- Moca-cyp: (embryonic stage 12, RNA in situ); (embryonic stage 11, RNA in situ)
- Cat: (embryonic stage 12, RNA in situ); (embryonic stage 11, RNA in situ)
- btl: (embryonic stage 8, RNA in situ) PMID:8330538; (embryonic stage 6, RNA in situ) PMID:8330538; 1 more
- CG1910: (embryonic stage 11, RNA in situ); (embryonic stage 12, RNA in situ)
- blp: (embryonic stage 12, RNA in situ); (embryonic stage 11, RNA in situ)
- Lime: (embryonic stage 11, RNA in situ); (embryonic stage 12, RNA in situ)
- Cpsf6: (embryonic stage 12, RNA in situ); (embryonic stage 11, RNA in situ)
- CG2003: (embryonic stage 11, RNA in situ); (embryonic stage 12, RNA in situ)
- Sf3b2 (Splicing factor 3b subunit 2): (embryonic stage 11, RNA in situ); (embryonic stage 12, RNA in situ)
- spri: (late extended germ band stage, RNA in situ) PMID:11231087; (embryonic stage 10, RNA in situ) PMID:11231087; 4 more
- Gbeta13F: (embryonic stage 12, RNA in situ); (embryonic stage 11, RNA in situ)
- Sf3b3: (embryonic stage 11, RNA in situ); (embryonic stage 12, RNA in situ)
- MFS14: (embryonic stage 12, RNA in situ); (embryonic stage 11, RNA in situ)
- CG7987: (embryonic stage 11, RNA in situ); (embryonic stage 12, RNA in situ)
- Kr-h1: (embryonic stage 12, RNA in situ); (embryonic stage 11, RNA in situ)
- CG17780: (embryonic stage 12, RNA in situ); (embryonic stage 11, RNA in situ)
- Bin1: (embryonic stage 12, RNA in situ); (embryonic stage 11, RNA in situ)
- DppIII: (embryonic stage 12, RNA in situ); (embryonic stage 11, RNA in situ)
- Atg7: (embryonic stage 11, RNA in situ); (embryonic stage 12, RNA in situ)
- CG33158: (embryonic stage 11, RNA in situ); (embryonic stage 12, RNA in situ)
- Urod: (embryonic stage 12, RNA in situ); (embryonic stage 11, RNA in situ)
- ThrRS: (embryonic stage 11, RNA in situ); (embryonic stage 12, RNA in situ)
- CG4455: (embryonic stage 11, RNA in situ); (embryonic stage 12, RNA in situ)
- smid: (embryonic stage 11, RNA in situ); (embryonic stage 12, RNA in situ)
- Fak: (embryonic stage 10, immunohistochemistry) PMID:10585440
- dco: (embryonic stage 11, RNA in situ); (embryonic stage 12, RNA in situ)
- Afg3l2: (embryonic stage 12, RNA in situ); (embryonic stage 11, RNA in situ)
- Osbp: (embryonic stage 12, RNA in situ); (embryonic stage 11, RNA in situ)
- Ts: (embryonic stage 11, RNA in situ); (embryonic stage 12, RNA in situ)
- CG1463: (embryonic stage 12, RNA in situ); (embryonic stage 11, RNA in situ)
- CG1598: (embryonic stage 12, RNA in situ); (embryonic stage 11, RNA in situ)
- atos: (embryonic stage 12, RNA in situ); (embryonic stage 11, RNA in situ)
- CG32813: (embryonic stage 12, RNA in situ); (embryonic stage 11, RNA in situ)
- bowl (brother of odd with entrails limited): (embryonic stage 12, RNA in situ); (embryonic stage 11, RNA in situ)
- Mic26-27: (embryonic stage 11, RNA in situ); (embryonic stage 12, RNA in situ)
- und: (embryonic stage 11, RNA in situ); (embryonic stage 12, RNA in situ)
- CG16953 (uncharacterized protein): (embryonic stage 11, RNA in situ); (embryonic stage 12, RNA in situ)
- ast: (embryonic stage 11, RNA in situ); (embryonic stage 12, RNA in situ)
- LysP: (embryonic stage 12, RNA in situ); (embryonic stage 11, RNA in situ)
- Pcyt1: (embryonic stage 11, RNA in situ); (embryonic stage 12, RNA in situ)
- CG13295: (embryonic stage 11, RNA in situ); (embryonic stage 12, RNA in situ)
- Pits: (embryonic stage 11, immunohistochemistry) PMID:27622813; (embryonic stage 13, immunohistochemistry) PMID:27622813; 3 more
- RhoGDI: (embryonic stage 11, RNA in situ); (embryonic stage 12, RNA in situ)
- SdhC: (embryonic stage 12, RNA in situ); (embryonic stage 11, RNA in situ)
- CG34179: (embryonic stage 11, RNA in situ); (embryonic stage 12, RNA in situ)
- insc: (embryonic stage 12, immunohistochemistry) PMID:8626022; (embryonic stage 10, RNA in situ) PMID:8626022; 9 more
- Trm1: (embryonic stage 12, RNA in situ); (embryonic stage 11, RNA in situ)
- cwo: (embryonic stage 10, RNA in situ) PMID:11404084; (embryonic stage 11, RNA in situ) PMID:11404084; 3 more
- Stoml2: (embryonic stage 12, RNA in situ); (embryonic stage 11, RNA in situ)
- Rtnl1: (embryonic stage 12, RNA in situ); (embryonic stage 11, RNA in situ)
- Arp1: (embryonic stage 12, RNA in situ); (embryonic stage 11, RNA in situ)
- asf1: (embryonic stage 12, RNA in situ); (embryonic stage 11, RNA in situ)
- Sod2: (embryonic stage 11, RNA in situ); (embryonic stage 12, RNA in situ)
- Smg5: (embryonic stage 11, RNA in situ); (embryonic stage 12, RNA in situ)
- Paics: (embryonic stage 12, RNA in situ); (embryonic stage 11, RNA in situ)
- Psa: (embryonic stage 11, RNA in situ); (embryonic stage 12, RNA in situ)
- Rel: (embryonic stage 11, RNA in situ); (embryonic stage 12, RNA in situ)
- MICAL-like: (embryonic stage 11, RNA in situ); (embryonic stage 12, RNA in situ)
- CG44774: (embryonic stage 12, RNA in situ); (embryonic stage 11, RNA in situ)
- mRpL2: (embryonic stage 11, RNA in situ); (embryonic stage 12, RNA in situ)
- RIOK1: (embryonic stage 12, RNA in situ); (embryonic stage 11, RNA in situ)
- CG8353: (embryonic stage 12, RNA in situ); (embryonic stage 11, RNA in situ)
- mRpL43: (embryonic stage 11, RNA in situ); (embryonic stage 12, RNA in situ)
- Gmppb: (embryonic stage 11, RNA in situ); (embryonic stage 12, RNA in situ)
- Dera: (embryonic stage 11, RNA in situ); (embryonic stage 12, RNA in situ)
- Mpcp2: (embryonic stage 12, RNA in situ); (embryonic stage 11, RNA in situ)
- bou: (embryonic stage 12, RNA in situ); (embryonic stage 11, RNA in situ)
- glob1 (globin 1): (embryonic stage 12, RNA in situ) PMID:26426154; (embryonic stage 10, immunohistochemistry) PMID:26426154; 12 more
- Hsc70-5: (embryonic stage 12, RNA in situ); (embryonic stage 11, RNA in situ)
- Art3: (embryonic stage 12, RNA in situ); (embryonic stage 11, RNA in situ)
- janA: (embryonic stage 12, RNA in situ); (embryonic stage 11, RNA in situ)
- Dp1 (Dodeca-satellite-binding protein 1): (embryonic stage 12, RNA in situ); (embryonic stage 11, RNA in situ)
- Nsf2: (embryonic stage 9, RNA in situ) PMID:7624376; (embryonic stage 10, RNA in situ) PMID:7624376; 1 more
- mRpL14: (embryonic stage 11, RNA in situ); (embryonic stage 12, RNA in situ)
- RapGAP1: (embryonic stage 11, RNA in situ); (embryonic stage 12, RNA in situ)
- Ctr9: (embryonic stage 11, RNA in situ); (embryonic stage 12, RNA in situ)
- car (carnation): (embryonic stage 12, RNA in situ); (embryonic stage 11, RNA in situ)
- ND-19: (embryonic stage 11, RNA in situ); (embryonic stage 12, RNA in situ)
- E(spl)m3-HLH: (embryonic stage 12, RNA in situ); (embryonic stage 11, RNA in situ)
- Elp3: (embryonic stage 11, RNA in situ); (embryonic stage 12, RNA in situ)
- Inx3: (embryonic stage 12, RNA in situ); (embryonic stage 11, RNA in situ)
- Orp8: (embryonic stage 11, RNA in situ); (embryonic stage 12, RNA in situ)
- Dbp21E2: (embryonic stage 11, RNA in situ); (embryonic stage 12, RNA in situ)
- Hr3: (embryonic stage 12, RNA in situ); (embryonic stage 11, RNA in situ)
- CG13850: (embryonic stage 12, RNA in situ); (embryonic stage 11, RNA in situ)
- wun: (embryonic stage 10, RNA in situ) PMID:11222152
- CG32857: (embryonic stage 12, RNA in situ); (embryonic stage 11, RNA in situ)
- mRpS6: (embryonic stage 12, RNA in situ); (embryonic stage 11, RNA in situ)
- TFAM: (embryonic stage 12, RNA in situ); (embryonic stage 11, RNA in situ)
- CG8818: (embryonic stage 11, RNA in situ); (embryonic stage 12, RNA in situ)
- GstD3: (embryonic stage 12, RNA in situ); (embryonic stage 11, RNA in situ)
- Pus7 (Pseudouridine synthase 7): (embryonic stage 12, RNA in situ); (embryonic stage 11, RNA in situ)
- CG42507: (embryonic stage 12, RNA in situ); (embryonic stage 11, RNA in situ)
- Phb1: (embryonic stage 12, RNA in situ); (embryonic stage 11, RNA in situ)
- Socs44A (Suppressor of Cytokine Signaling at 44A): (embryonic stage 11, RNA in situ); (embryonic stage 12, RNA in situ)
- p53: (embryonic stage 10, RNA in situ) PMID:10778859
- aus: (embryonic stage 11, RNA in situ); (embryonic stage 12, RNA in situ)
- ND-SGDH: (embryonic stage 12, RNA in situ); (embryonic stage 11, RNA in situ)
- Galt: (embryonic stage 11, RNA in situ); (embryonic stage 12, RNA in situ)
- CG45075: (embryonic stage 11, RNA in situ); (embryonic stage 12, RNA in situ)
- CG5498: (embryonic stage 11, RNA in situ); (embryonic stage 12, RNA in situ)
- wun2: (embryonic stage 10, RNA in situ) PMID:11222152
- Septin2: (embryonic stage 12, RNA in situ); (embryonic stage 11, RNA in situ)
- CG10462: (embryonic stage 11, RNA in situ); (embryonic stage 12, RNA in situ)
- mRpS28: (embryonic stage 12, RNA in situ); (embryonic stage 11, RNA in situ)
- spas: (embryonic stage 9, RNA in situ) PMID:12908108; (embryonic stage 11, RNA in situ) PMID:12908108; 1 more
- CG5292: (embryonic stage 12, RNA in situ); (embryonic stage 11, RNA in situ)
- Nop10: (embryonic stage 12, RNA in situ); (embryonic stage 11, RNA in situ)
- Pcl (Polycomblike): (embryonic stage 12, RNA in situ); (embryonic stage 11, RNA in situ)
- spoon: (embryonic stage 11, RNA in situ); (embryonic stage 12, RNA in situ)
- CG31365: (embryonic stage 11, RNA in situ); (embryonic stage 12, RNA in situ)
- ATP6AP2: (embryonic stage 11, RNA in situ); (embryonic stage 12, RNA in situ)
- Kaz1-ORFB: (embryonic stage 11, RNA in situ); (embryonic stage 12, RNA in situ)
- eIF3g1: (embryonic stage 12, RNA in situ); (embryonic stage 11, RNA in situ)
- Ptpmeg: (embryonic stage 11, RNA in situ); (embryonic stage 12, RNA in situ)
- CG10638: (embryonic stage 12, RNA in situ); (embryonic stage 11, RNA in situ)
- Prosbeta3: (embryonic stage 11, RNA in situ); (embryonic stage 12, RNA in situ)
- Dyb: (embryonic stage 8, RNA in situ) PMID:15161095
- CG11378: (embryonic stage 11, RNA in situ); (embryonic stage 12, RNA in situ)
- vtd (verthandi): (embryonic stage 12, RNA in situ); (embryonic stage 11, RNA in situ)
- fs(1)h (female sterile (1) homeotic): (embryonic stage 11, RNA in situ); (embryonic stage 12, RNA in situ)
- Pc: (embryonic stage 12, RNA in situ); (embryonic stage 11, RNA in situ)
- Vha68-1: (embryonic stage 11, RNA in situ); (embryonic stage 12, RNA in situ)
- Ak2 (Adenylate kinase 2): (embryonic stage 11, RNA in situ); (embryonic stage 12, RNA in situ)
- AlaRS (Alanyl-tRNA synthetase): (embryonic stage 12, RNA in situ); (embryonic stage 11, RNA in situ)
- pxb: (embryonic stage 11, RNA in situ); (embryonic stage 12, RNA in situ)
- Rop: (embryonic stage 12, RNA in situ); (embryonic stage 11, RNA in situ)
- CG17328: (embryonic stage 11, RNA in situ); (embryonic stage 12, RNA in situ)
- CG11076: (embryonic stage 11, RNA in situ); (embryonic stage 12, RNA in situ)
- lok: (embryonic stage 12, RNA in situ); (embryonic stage 11, RNA in situ)
- Cyp12d1-p: (embryonic stage 11, RNA in situ); (embryonic stage 12, RNA in situ)
- MTPAP: (embryonic stage 11, RNA in situ); (embryonic stage 12, RNA in situ)
- TTLL4B: (embryonic stage 11, RNA in situ); (embryonic stage 12, RNA in situ)
- Su(var)205: (embryonic stage 12, RNA in situ); (embryonic stage 11, RNA in situ)
- Skp2: (embryonic stage 11, RNA in situ); (embryonic stage 12, RNA in situ)
- Cdc42: (embryonic stage 11, RNA in situ); (embryonic stage 12, RNA in situ)
- Aldh: (embryonic stage 11, RNA in situ); (embryonic stage 12, RNA in situ)
- Ran (Ran): (embryonic stage 12, RNA in situ); (embryonic stage 11, RNA in situ)
- Cnb: (embryonic stage 11, RNA in situ); (embryonic stage 12, RNA in situ)
- CYLD: (embryonic stage 12, immunohistochemistry) PMID:17553907
- vito: (embryonic stage 12, RNA in situ); (embryonic stage 11, RNA in situ)
- Dyrk2 (Dual-specificity tyrosine phosphorylation-regulated kinase 2): (embryonic stage 12, RNA in situ); (embryonic stage 11, RNA in situ)
- esg (escargot): (embryonic stage 11, RNA in situ); (embryonic stage 12, RNA in situ)
- NK7.1: (embryonic stage 11, RNA in situ); (embryonic stage 12, RNA in situ)
- CG11562: (embryonic stage 11, RNA in situ); (embryonic stage 12, RNA in situ)
- CG30460: (embryonic stage 12, RNA in situ); (embryonic stage 11, RNA in situ)
- CG11837 (uncharacterized protein): (embryonic stage 11, RNA in situ); (embryonic stage 12, RNA in situ)
- His2Av: (embryonic stage 12, RNA in situ); (embryonic stage 11, RNA in situ)
- mEFTu2 (mitochondrial translation elongation factor Tu 2): (embryonic stage 11, RNA in situ); (embryonic stage 12, RNA in situ)
- Prat: (embryonic stage 11, RNA in situ); (embryonic stage 12, RNA in situ)
- Idh3a: (embryonic stage 12, RNA in situ); (embryonic stage 11, RNA in situ)
- clu: (embryonic stage 11, RNA in situ); (embryonic stage 12, RNA in situ)
- CG7457: (embryonic stage 11, RNA in situ); (embryonic stage 12, RNA in situ)
- mRpS26: (embryonic stage 12, RNA in situ); (embryonic stage 11, RNA in situ)
- ZnT63C: (embryonic stage 11, RNA in situ); (embryonic stage 12, RNA in situ)
- eIF5: (embryonic stage 11, RNA in situ); (embryonic stage 12, RNA in situ)
- CG10984: (embryonic stage 11, RNA in situ); (embryonic stage 12, RNA in situ)
- exex: (embryonic stage 11, RNA in situ); (embryonic stage 12, RNA in situ)
- Dhpr: (embryonic stage 12, RNA in situ); (embryonic stage 11, RNA in situ)
- Pfrx (6-phosphofructo-2-kinase): (embryonic stage 11, RNA in situ); (embryonic stage 12, RNA in situ)
- MED17: (embryonic stage 12, RNA in situ); (embryonic stage 11, RNA in situ)
- CG31381: (embryonic stage 11, RNA in situ); (embryonic stage 12, RNA in situ)
- CG2246: (embryonic stage 12, RNA in situ); (embryonic stage 11, RNA in situ)
- Tom20: (embryonic stage 12, RNA in situ); (embryonic stage 11, RNA in situ)
- Sec24CD: (embryonic stage 12, RNA in situ); (embryonic stage 11, RNA in situ)
- Argl: (embryonic stage 12, RNA in situ); (embryonic stage 11, RNA in situ)
- CG30491: (embryonic stage 12, RNA in situ); (embryonic stage 11, RNA in situ)
- Ada3: (embryonic stage 12, RNA in situ); (embryonic stage 11, RNA in situ)
- PpD3: (embryonic stage 11, RNA in situ); (embryonic stage 12, RNA in situ)
- CG33111: (embryonic stage 12, RNA in situ); (embryonic stage 11, RNA in situ)
- CG5532: (embryonic stage 12, RNA in situ); (embryonic stage 11, RNA in situ)
- deltaCOP: (embryonic stage 11, RNA in situ); (embryonic stage 12, RNA in situ)
- CG7182: (embryonic stage 11, RNA in situ); (embryonic stage 12, RNA in situ)
- Rbf: (embryonic stage 11, RNA in situ); (embryonic stage 12, RNA in situ)
- Delta (delta): (embryonic stage 11, RNA in situ); (embryonic stage, immunohistochemistry) PMID:8330521; 1 more
- ATPsyndelta: (embryonic stage 11, RNA in situ); (embryonic stage 12, RNA in situ)
- Pepck2: (embryonic stage 12, RNA in situ); (embryonic stage 11, RNA in situ)
- AsnRS-m: (embryonic stage 11, RNA in situ); (embryonic stage 12, RNA in situ)
- Prp16 (pre-mRNA processing factor 16): (embryonic stage 11, RNA in situ); (embryonic stage 12, RNA in situ)
- CG2875: (embryonic stage 12, RNA in situ); (embryonic stage 11, RNA in situ)
- CG4036 (uncharacterized protein): (embryonic stage 11, RNA in situ); (embryonic stage 12, RNA in situ)
- Gk1: (embryonic stage 11, RNA in situ); (embryonic stage 12, RNA in situ)
- Akt: (embryonic stage 12, RNA in situ); (embryonic stage 11, RNA in situ)
- CG11857: (embryonic stage 12, RNA in situ); (embryonic stage 11, RNA in situ)
- CG5800: (embryonic stage 12, RNA in situ); (embryonic stage 11, RNA in situ)
- exd: (embryonic stage 12, RNA in situ); (embryonic stage 11, RNA in situ)
- rols: (embryonic stage 13, RNA in situ) PMID:16169193; (embryonic stage 12, RNA in situ); 3 more
- Nxt1: (embryonic stage 11, RNA in situ); (embryonic stage 12, RNA in situ)
- x16: (embryonic stage 12, RNA in situ); (embryonic stage 11, RNA in situ)
- Sk2: (embryonic stage 8, RNA in situ) PMID:15304339; (embryonic stage 9, RNA in situ) PMID:15304339; 1 more
- CG5021: (embryonic stage 11, RNA in situ); (embryonic stage 12, RNA in situ)
- CG13667: (embryonic stage 11, RNA in situ); (embryonic stage 12, RNA in situ)
- dind: (embryonic stage 11, RNA in situ); (embryonic stage 12, RNA in situ)
- COX4: (embryonic stage 11, RNA in situ); (embryonic stage 12, RNA in situ)
- CG9630: (embryonic stage 11, RNA in situ); (embryonic stage 12, RNA in situ)
- CG32409: (embryonic stage 11, RNA in situ); (embryonic stage 12, RNA in situ)
- CG32176: (embryonic stage 12, RNA in situ); (embryonic stage 11, RNA in situ)
- rump: (embryonic stage 12, RNA in situ); (embryonic stage 11, RNA in situ)
- geminin: (embryonic stage 12, RNA in situ); (embryonic stage 11, RNA in situ)
- Ip259: (embryonic stage 12, RNA in situ); (embryonic stage 11, RNA in situ)
- Sec61beta: (embryonic stage 12, RNA in situ); (embryonic stage 11, RNA in situ)
- Rbpn-5: (embryonic stage 11, RNA in situ); (embryonic stage 12, RNA in situ)
- REPTOR: (embryonic stage 12, RNA in situ); (embryonic stage 11, RNA in situ)
- porin: (embryonic stage 11, RNA in situ); (embryonic stage 12, RNA in situ)
- Fib: (embryonic stage 11, RNA in situ); (embryonic stage 12, RNA in situ)
- CG11811: (embryonic stage 12, RNA in situ); (embryonic stage 11, RNA in situ)
- mEFTs: (embryonic stage 11, RNA in situ); (embryonic stage 12, RNA in situ)
- ZnT41F: (embryonic stage 12, RNA in situ); (embryonic stage 11, RNA in situ)
- spn-A: (embryonic stage 11, RNA in situ); (embryonic stage 12, RNA in situ)
- Hayan: (embryonic stage 11, RNA in situ); (embryonic stage 12, RNA in situ)
- ATPsyngamma: (embryonic stage 12, RNA in situ); (embryonic stage 11, RNA in situ)
- CG10747: (embryonic stage 11, RNA in situ); (embryonic stage 12, RNA in situ)
- CG34164: (embryonic stage 11, RNA in situ); (embryonic stage 12, RNA in situ)
- zuc: (embryonic stage 11, RNA in situ); (embryonic stage 12, RNA in situ)
- Nrt: (embryonic stage 7, immunohistochemistry) PMID:2120047
- CG9467: (embryonic stage 12, RNA in situ); (embryonic stage 11, RNA in situ)
- eRF3: (embryonic stage 11, RNA in situ); (embryonic stage 12, RNA in situ)
- SMC2: (embryonic stage 12, RNA in situ); (embryonic stage 11, RNA in situ)
- CG5885: (embryonic stage 11, RNA in situ); (embryonic stage 12, RNA in situ)
- Pfas: (embryonic stage 12, RNA in situ); (embryonic stage 11, RNA in situ)
- TTLL5: (embryonic stage 11, RNA in situ); (embryonic stage 12, RNA in situ)
- Dlc90F: (embryonic stage 12, RNA in situ); (embryonic stage 11, RNA in situ)
- Neb-cGP: (embryonic stage 11, RNA in situ); (embryonic stage 12, RNA in situ)
- CG33155: (embryonic stage 11, RNA in situ); (embryonic stage 12, RNA in situ)
- ttm50: (embryonic stage 11, RNA in situ); (embryonic stage 12, RNA in situ)
- PIG-S: (embryonic stage 11, RNA in situ); (embryonic stage 12, RNA in situ)
- l(3)neo38: (embryonic stage 11, RNA in situ); (embryonic stage 12, RNA in situ)
- Rbbp5: (embryonic stage 11, RNA in situ); (embryonic stage 12, RNA in situ)
- rhea: (embryonic stage 12, immunohistochemistry) PMID:12408808
- CG7519: (embryonic stage 11, RNA in situ); (embryonic stage 12, RNA in situ)
- Sk1: (embryonic stage 6, RNA in situ) PMID:15304339; (embryonic stage 8, RNA in situ) PMID:15304339; 5 more
- CNBP: (embryonic stage 11, RNA in situ); (embryonic stage 12, RNA in situ)
- Pepck1: (embryonic stage 12, RNA in situ); (embryonic stage 11, RNA in situ)
- CG15096 (uncharacterized protein): (embryonic stage 13, RNA in situ) PMID:18255354; (embryonic stage 12, RNA in situ) PMID:18255354
- CG9330: (embryonic stage 11, RNA in situ); (embryonic stage 12, RNA in situ)
- Mvk: (embryonic stage 12, RNA in situ); (embryonic stage 11, RNA in situ)
- Prosalpha6: (embryonic stage 12, RNA in situ); (embryonic stage 11, RNA in situ)
- VhaAC39-1: (embryonic stage 11, RNA in situ); (embryonic stage 12, RNA in situ)
- Pgant9: (embryonic stage 10, RNA in situ) PMID:16251381; (embryonic stage 9, RNA in situ) PMID:16251381; 1 more
- CG18549: (embryonic stage 11, RNA in situ); (embryonic stage 12, RNA in situ)
- alphaTub67C: (embryonic stage 12, RNA in situ); (embryonic stage 11, RNA in situ)
- VhaM9.7-b: (embryonic stage 11, RNA in situ); (embryonic stage 12, RNA in situ)
- mRpS10: (embryonic stage 11, RNA in situ); (embryonic stage 12, RNA in situ)
- Nsun5: (embryonic stage 11, RNA in situ); (embryonic stage 12, RNA in situ)
- CG3719: (embryonic stage 12, RNA in situ); (embryonic stage 11, RNA in situ)
- mRpL40: (embryonic stage 12, RNA in situ); (embryonic stage 11, RNA in situ)
- CG5641: (embryonic stage 11, RNA in situ); (embryonic stage 12, RNA in situ)
- SppL: (embryonic stage 12, RNA in situ); (embryonic stage 11, RNA in situ)
- CG32066: (embryonic stage 11, RNA in situ); (embryonic stage 12, RNA in situ)
- Pgant8: (embryonic stage 10, RNA in situ) PMID:16251381; (embryonic stage 11, RNA in situ) PMID:16251381; 1 more
- Atg3: (embryonic stage 11, RNA in situ); (embryonic stage 12, RNA in situ)
- mRpL12: (embryonic stage 11, RNA in situ); (embryonic stage 12, RNA in situ)
- CG12288: (embryonic stage 11, RNA in situ); (embryonic stage 12, RNA in situ)
- CG11417: (embryonic stage 12, RNA in situ); (embryonic stage 11, RNA in situ)
- sud1: (embryonic stage 12, RNA in situ); (embryonic stage 11, RNA in situ)
- snRNP-U1-70K: (embryonic stage 12, RNA in situ); (embryonic stage 11, RNA in situ)
- ND-B14.5B: (embryonic stage 11, RNA in situ); (embryonic stage 12, RNA in situ)
- MME1: (embryonic stage 12, RNA in situ); (embryonic stage 11, RNA in situ)
- RpS12: (embryonic stage 11, RNA in situ); (embryonic stage 12, RNA in situ)
- CG14995: (embryonic stage 11, RNA in situ); (embryonic stage 12, RNA in situ)
- Gbs-70E (Glycogen binding subunit 70E): (embryonic stage 12, RNA in situ); (embryonic stage 11, RNA in situ)
- P58IPK: (embryonic stage 12, RNA in situ); (embryonic stage 11, RNA in situ)
- Indy: (embryonic stage 12, RNA in situ); (embryonic stage 11, RNA in situ)
- Mical: (embryonic stage 14, RNA in situ) PMID:17350233; (embryonic stage 13, RNA in situ) PMID:17350233
- Art4: (embryonic stage 12, RNA in situ); (embryonic stage 11, RNA in situ)
- mRpS29: (embryonic stage 11, RNA in situ); (embryonic stage 12, RNA in situ)
- Stat92E: (embryonic stage 12, RNA in situ); (embryonic stage 11, RNA in situ)
- CG7943: (embryonic stage 11, RNA in situ); (embryonic stage 12, RNA in situ)
- Non3: (embryonic stage 11, RNA in situ); (embryonic stage 12, RNA in situ)
- Snr1: (embryonic stage 12, RNA in situ); (embryonic stage 11, RNA in situ)
- r-l: (embryonic stage 12, RNA in situ); (embryonic stage 11, RNA in situ)
- IP3K2: (embryonic stage 12, RNA in situ); (embryonic stage 11, RNA in situ)
- bys: (embryonic stage 12, RNA in situ); (embryonic stage 11, RNA in situ)
- CG31431 (uncharacterized protein): (embryonic stage 11, RNA in situ); (embryonic stage 12, RNA in situ)
- srp: (gastrula stage, RNA in situ) PMID:8187633; (embryonic stage 6, RNA in situ) PMID:8187633; 4 more
- Grx5: (embryonic stage 11, RNA in situ); (embryonic stage 12, RNA in situ)
- CG10341: (embryonic stage 12, RNA in situ); (embryonic stage 11, RNA in situ)
- CG1371: (embryonic stage 11, RNA in situ); (embryonic stage 12, RNA in situ)
- emei: (embryonic stage 11, RNA in situ); (embryonic stage 12, RNA in situ)
- CG8728: (embryonic stage 11, RNA in situ); (embryonic stage 12, RNA in situ)
- mRpL44: (embryonic stage 12, RNA in situ); (embryonic stage 11, RNA in situ)
- CG12301: (embryonic stage 12, RNA in situ); (embryonic stage 11, RNA in situ)
- Set: (embryonic stage 12, RNA in situ); (embryonic stage 11, RNA in situ)
- CG12592: (embryonic stage 11, RNA in situ); (embryonic stage 12, RNA in situ)
- SRPK: (embryonic stage 11, RNA in situ); (embryonic stage 12, RNA in situ)

Identifier: FBbt:00000444
Parent terms: is a embryonic/larval midgut primordium; is a anterior endoderm derivative; part of extended germ band embryo
